Disease: primary coenzyme Q10 deficiency 7
Species: Caenorhabditis elegans
Database: Alliance of Genome Resources disease annotations
Description: A primary coenzyme Q10 deficiency that has material basis in an autosomal recessive mutation of the COQ4 gene on chromosome 9q34.11.
Identifier: DOID:0070244
Synonyms: COQ10D7; COQ4-related neonatal encephalomyopathy; neonatal encephalomyopathy-cardiomyopathy-respiratory distress syndrome
Parent terms: is a coenzyme Q10 deficiency disease
Evidence codes: IEA electronic annotation

Associated genes (1):
- coq-4 (Ubiquinone biosynthesis protein coq-4, mitochondrial): implicated via orthology, IEA based on COQ4 (Hsa)
